PIP4K2B (Homo sapiens): relations recorded in MSigDB transcription factor motif sets

PIP4K2B has its expression controlled by DDIT3; FOXA1; GTF3A; HNF1A; IRF1; MAX; MEF2A; MYB; MYC; NFIL3; PAX4; SP1; TFAP2C; VSX1.